SRY (sex determining region Y)
Homo sapiens, ChEA3 tissue library, fibroblast

Content: genes co-expressed with the factor in samples of this tissue

Co-expressed genes (300):
TMEM196 RFPL4AP6 RLN1 HES3 MTCO1P55 RP11-788A1.1 STOML3 SOX3 RP11-462H3.2 NPM1P14 TRAV22 MTND4LP3 HSPA8P17 RP5-1106H14.1 RP11-701H24.9 FGF21 GAB4 KRTAP22-2 HNRNPA1P12 DUSP29 RP11-540D14.8 H2AC25 TMEM45B CHRNA6 RP11-240B13.2
KB-1592A4.16 SETP5 PABPC1L2B EEF1A1P6 RPL23A RP11-495P10.4 H2BC12L EZHIP MSX2P1 C19orf48P RP11-639F1.3 RAB19 IRF3 NAP1L1P2 RP11-472F14.4 H2BC6 RP11-618P17.4 FAM201B ALG1L1P AKAIN1 TENT5D ADGRF3 PRMT3 CLCN1 RP11-112L18.1
DPRX SNHG32 ZNF280A OR2X1P CDCA4P3 CTD-2542C24.3 AC027612.4 RPL17 GAPDHP56 FIGLA EDDM3A SNURF BANK1 STAP1 CSKMT PMS2P2 SMPDL3B KCNC3 SCUBE2 GRB7 C12orf57 SERPINF2 CTA-313A17.5 FGF4 AC096664.2
H2BC7 RP4-559A3.7 RPL21P12 USP43 TPTE2P2 AP000275.64 RP11-353N4.5 HNRNPA1P73 TMEM107 AC005477.1 NDUFS7 RP13-395E19.4 HNRNPLP2 EIF4A2 RBMX GNL3 TAF1D RP11-452N17.1 HTR3A SFXN5 WDR49 CTC-490E21.13 ZNF75A LRRTM4 ZMYM2
PIH1D1 PCDHA7 RP11-207F8.1 DLEU7 RNF5P1 FAM220CP SCAND3 UST CRIPTOP2 RP11-15H20.2 CATSPER4 NOP56 CTD-2319I12.10 OR5BH1P RP11-185O21.1 HSPD1P21 MLF1 NUTM2HP UNC93B4 PRSS29P HTR2C ZBTB32 SPPL2B NOP58 PCDHA12
RP11-397G17.1 TNFSF13B NEK8 CCAR1 RP11-512G4.1 LRRC3B PHB2 CLN8 GDAP1L1 NANOG HES7 SUGP1 NMU TEPSIN FERRY3 RPL21 H2AC17 FLACC1 RP11-39H3.1 RABGGTB CYP2D8P CRYGEP PML CCDC38 CHIAP3
RPS29 ING5 FBXO47 RAB3IP SCRN3 FHIP1A RP11-147B8.1 RPL7P9 CDC5L RP5-1092L12.2 PCDHA11 GPRC6A MYH2 LRFN2 H2BC8 C20orf173 ADGRV1 MEMO1P4 RP11-2G1.2 WBP1 RCC1 RANBP1 OTOP3 BRAT1 FOXJ1
CTD-2583A14.10 OR7E89P CEP83 CYP2D7 IFT57 RP11-301M17.1 SLCO1A2 KRT16P4 PFAS TIMM44 RGS7BP TEX15 FOXO1B RAD51AP2 KRTCAP3 PTPN6 LCK POU6F2 GRID2IP FGF19 MFSD6L NUTM2F RP11-119H12.3 PGAM1P5 H1-6
H2AC12 UBAP2 OR51Q1 LNP1 C19orf81 RPL3 VASH2 H2BC18 ZNF254 FTLP12 CTD-2006C1.10 AKR7A2P1 TBL1Y WDR72 ABCB5 RPL39L CCNB1IP1 SALL3 PRKCG CNMD SLC47A1 LSM5 DSCC1 H2BC15 ITM2A
RASEF CTD-3105H18.16 H3C8 HAS3 FGFR4 OR51J1 KCNG3 RESF1 MAGED4 UGT3A2 LTA4H PREX2 RP11-777B9.1 RP11-167N4.4 ABHD12B SLC5A4P1 TRAIP CTSW RP11-547M24.1 BEND4 CIAPIN1P WDR74 FOXD3 H3C10 RP11-1348G14.7
VCY VCY1B RBM46 RP5-875O13.6 PCDHAC1 H3C11 AC012362.3 RBM14-RBM4 GCNT2P1 NSUN7 TAF15 PHF21B DTNA ATP1A3 HHLA1 HEATR5A CHST8 CTC-327F10.1 FRG2MP DKC1 USP28 PHYH DBF4B CTC-518B2.8 RP11-259G18.2
FREM2 TAS2R3 H3C6 ZSCAN2 ZNF483 TMEM200B ZNF525 BOLA2B RP5-1166A24.1 AC083899.3 MYCN LRRTM3 PKIB AVPR1B DBP RP11-554D14.4 RYR2 AC134915.1 UBE2V1P4 GINS1 CA15P1 GRID2 PTPRD ZNF738 GCNT2
